Organism: Homo sapiens
Source: Rat Genome Database disease ontology annotations
Evidence codes: IAGP association of genotype and phenotype; ISS sequence or structural similarity

Genes annotated directly (49):
- ALG13 (ALG13 UDP-N-acetylglucosaminyltransferase subunit): IAGP from ClinVar PMID:25741868
- ANO4 (anoctamin 4): IAGP from ClinVar PMID:25741868
- ARHGEF15 (Rho guanine nucleotide exchange factor 15): IAGP from ClinVar PMID:25741868; IAGP from ClinVar PMID:28492532
- ATP1A2 (ATPase Na+/K+ transporting subunit alpha 2): IAGP from ClinVar PMID:25741868
- ATP2B2 (ATPase plasma membrane Ca2+ transporting 2): IAGP from ClinVar PMID:25741868
- CACNA1A (calcium voltage-gated channel subunit alpha1 A): IAGP from ClinVar PMID:25741868
- CACNA1E (calcium voltage-gated channel subunit alpha1 E): IAGP from ClinVar PMID:17660294; IAGP from ClinVar PMID:25741868; IAGP from ClinVar PMID:26680202; 3 more
- CACNA2D2 (calcium voltage-gated channel auxiliary subunit alpha2delta 2): IAGP from ClinVar PMID:16199547; IAGP from ClinVar PMID:17576681; IAGP from ClinVar PMID:24358150; 2 more
- CHD1 (chromodomain helicase DNA binding protein 1): IAGP from ClinVar PMID:25741868
- CHD2 (chromodomain helicase DNA binding protein 2): IAGP from ClinVar
- CHRNA2 (cholinergic receptor nicotinic alpha 2 subunit): IAGP from ClinVar PMID:25741868
- CSNK2B (casein kinase 2 beta): IAGP from ClinVar PMID:25741868
- CUX2 (cut like homeobox 2): IAGP from ClinVar PMID:25741868
- DNM1 (dynamin 1): IAGP from ClinVar PMID:20428113
- GNAO1 (G protein subunit alpha o1): IAGP from ClinVar PMID:25640679; IAGP from ClinVar PMID:28492532
- GRIA3 (glutamate ionotropic receptor AMPA type subunit 3): IAGP from ClinVar PMID:25741868
- GRIN2B (glutamate ionotropic receptor NMDA type subunit 2B): IAGP from ClinVar PMID:25741868
- HCN1 (hyperpolarization activated cyclic nucleotide gated potassium channel 1): IAGP from ClinVar PMID:25640679; IAGP from ClinVar PMID:28492532
- HECW2 (HECT, C2 and WW domain containing E3 ubiquitin protein ligase 2): IAGP from ClinVar PMID:25741868
- ITPA (inosine triphosphatase): IAGP from ClinVar PMID:26224535
- KCNA3 (potassium voltage-gated channel subfamily A member 3): IAGP from ClinVar PMID:25741868
- KCNB1 (potassium voltage-gated channel subfamily B member 1): IAGP from ClinVar; IAGP from ClinVar PMID:25741868
- KCNC1 (potassium voltage-gated channel subfamily C member 1): IAGP from ClinVar PMID:25741868; ISS from MouseDO
- KCNC2 (potassium voltage-gated channel subfamily C member 2): IAGP from ClinVar
- KCNH1 (potassium voltage-gated channel subfamily H member 1): IAGP from ClinVar PMID:25741868
- KCNH5 (potassium voltage-gated channel subfamily H member 5): IAGP from ClinVar PMID:28492532
- KCNQ2 (potassium voltage-gated channel subfamily Q member 2): IAGP from ClinVar PMID:14534157; IAGP from ClinVar PMID:17576681; IAGP from ClinVar PMID:17675531; 8 more
- LOC126862094: IAGP from ClinVar
- MAST3 (microtubule associated serine/threonine kinase 3): IAGP from ClinVar PMID:25741868
- PCDH19 (protocadherin 19): IAGP from ClinVar PMID:25741868
- PIGQ (phosphatidylinositol glycan anchor biosynthesis class Q): IAGP from ClinVar PMID:25741868
- PPT1 (palmitoyl-protein thioesterase 1): IAGP from ClinVar PMID:10191109
- PTPN23 (protein tyrosine phosphatase non-receptor type 23): IAGP from ClinVar PMID:25741868
- RYR3 (ryanodine receptor 3): IAGP from ClinVar; IAGP from ClinVar PMID:25741868; IAGP from ClinVar PMID:28492532
- SCN1A (sodium voltage-gated channel alpha subunit 1): IAGP from ClinVar PMID:14738421; IAGP from ClinVar PMID:16199547; IAGP from ClinVar PMID:17054684; 13 more
- SCN1A-AS1 (SCN1A and SCN9A antisense RNA 1): IAGP from ClinVar PMID:12566275; IAGP from ClinVar PMID:28492532
- SCN2A (sodium voltage-gated channel alpha subunit 2): IAGP from ClinVar; IAGP from ClinVar PMID:20371507; IAGP from ClinVar PMID:25741868; 1 more
- SCN3A (sodium voltage-gated channel alpha subunit 3): IAGP from ClinVar; IAGP from ClinVar PMID:10051516; IAGP from ClinVar PMID:25741868; 1 more
- SCN8A (sodium voltage-gated channel alpha subunit 8): IAGP from ClinVar PMID:16199547; IAGP from ClinVar PMID:19254928; IAGP from ClinVar PMID:25741868; 1 more
- SEC24C (SEC24 homolog C, COPII component): IAGP from ClinVar PMID:25741868
- SLC12A5 (solute carrier family 12 member 5): IAGP from ClinVar PMID:25741868
- SLC25A22 (solute carrier family 25 member 22): IAGP from ClinVar PMID:15592994; IAGP from ClinVar PMID:17576681; IAGP from ClinVar PMID:25741868; 2 more
- SLC32A1 (solute carrier family 32 member 1): IAGP from ClinVar PMID:25741868
- SNAP25 (synaptosome associated protein 25): IAGP from ClinVar PMID:25741868
- SPTAN1 (spectrin alpha, non-erythrocytic 1): IAGP from ClinVar PMID:25640679; IAGP from ClinVar PMID:28492532
- ST3GAL3 (ST3 beta-galactoside alpha-2,3-sialyltransferase 3): IAGP from ClinVar PMID:16199547; IAGP from ClinVar PMID:17576681; IAGP from ClinVar PMID:25640679; 2 more
- STXBP1 (syntaxin binding protein 1): IAGP from ClinVar PMID:16199547; IAGP from ClinVar PMID:18469812; IAGP from ClinVar PMID:20876469; 5 more
- SZT2 (SZT2 subunit of KICSTOR complex): IAGP from ClinVar PMID:25741868
- TNK2 (tyrosine kinase non receptor 2): IAGP from ClinVar PMID:25741868

Further genes annotated to more specific terms (169):
CELF2, AP3B2, DYRK1A, ARHGEF9, FGF12, PHACTR1, MECP2, GRIN2D, SHANK2, NPHP3-ACAD11, MDGA2, GABRA1, GRIN2A, CTR9, SIK1, SMAP1, UFSP2, CNOT1, SHANK1, NRXN2, AARS1, WDFY3, ARX, REPS2, CNOT3,
TAF1C, CHAMP1, CNTN2, IRF3, YY1, CDH1, SLC13A5, XPO1, BRSK2, GUF1, CACNG2, TMEM63B, TBC1D24, FBXO28, DENND5A, ATP1A3, TCF7L2, CNPY3, FZR1, CPLX1, MBD5, GIGYF1, MDH2, AP2M1, GABRA2,
GLS, GABBR2, SYNGAP1, EP300, BAIAP2, ANK2, OPA1, SLC38A3, KMT2C, ANK3, NEUROD2, TERT, CACNA2D1, WDR47, NRXN1, PPP3CA, NIPBL, KCNT2, TMEM250, GABRB1, PLCB1, ADAM22, PIGB, CYFIP2, ARV1,
GAD1, LOC113839516, GRIN1, UGDH, CDKL5, NCKAP1, LGI1, EEF1A2, YTHDF3, MED27, LOC109610631, UBA5, SASH1, UGP2, PNPLA8, SNX27, PPP2R1A, NPRL3, LONP1, PIGA, GABRB2, SYNJ1, SLC6A1, CACNA1C, SLC1A2,
PTPN4, ZP2, SLC35A2, HNRNPU, IL6ST, NTRK2, ALDH1B1, ATP6V1A, YWHAG, SCAF4, PNKP, WWOX, CDK19, CAD, GABRA5, EPB41L1, NUSAP1, ALG10, HID1, BAX, CFAP96, SLC25A12, GOT2, DMXL2, DPP6,
PACS2, CUL3, ASPM, PIGS, DALRD3, LOC125467768, GABRB3, CTNND2, NSF, PARS2, ATP6V0A1, SV2A, SSX1, FGF13, GABRG2, SCN9A, NUDT2, MDH1, TRNT1, CLCN3, SMC1A, DOCK7, NECAP1, FRRS1L, ACTL6B,
KCNA2, NR4A2, SCN1B, NSUN6, PIGP, ISLR2, RHOBTB2, GLUL, NAPB, SNF8, DEPDC5, KCNT1, CHD8, LHX2, TRAK1, ZNF292, RNU2-2, RNF13, CSDE1

Disease: developmental and epileptic encephalopathy
An electroclinical syndrome characterized by epileptiform activity and at least one other pathology that together contribute to cognitive and behavioral impairments including developmental delay or regression with onset anywhere from birth to adulthood.
Identifier: DOID:0112202
Parent terms: is a electroclinical syndrome
Child terms with annotated genes: developmental and epileptic encephalopathy 111 (1); developmental and epileptic encephalopathy 112 (1); developmental and epileptic encephalopathy 113 (1); developmental and epileptic encephalopathy 114 (1); developmental and epileptic encephalopathy 115 (1); developmental and epileptic encephalopathy 119 (1); developmental and epileptic encephalopathy 120 (1); developmental and epileptic encephalopathy 121 (1); developmental and epileptic encephalopathy 122 (1); developmental and epileptic encephalopathy 9 (3); developmental and epileptic encephalopathy 118 (1); congenital disorder of glycosylation type IIm (2); developmental and epileptic encephalopathy 64 (2); developmental and epileptic encephalopathy 31B (1); developmental and epileptic encephalopathy 96 (1); developmental and epileptic encephalopathy 109 (1); developmental and epileptic encephalopathy 6B (1); developmental and epileptic encephalopathy 85 (1); developmental and epileptic encephalopathy 90 (1); developmental and epileptic encephalopathy 95 (1); developmental and epileptic encephalopathy 97 (1); developmental and epileptic encephalopathy 98 (1); developmental and epileptic encephalopathy 99 (1); developmental and epileptic encephalopathy 100 (1); developmental and epileptic encephalopathy 101 (1); developmental and epileptic encephalopathy 102 (1); developmental and epileptic encephalopathy 103 (1); developmental and epileptic encephalopathy 104 (1); developmental and epileptic encephalopathy 105 (1); developmental and epileptic encephalopathy 106 (1); developmental and epileptic encephalopathy 107 (1); developmental and epileptic encephalopathy 108 (1); developmental and epileptic encephalopathy 110 (1); developmental and epileptic encephalopathy 116 (2); multiple congenital anomalies-hypotonia-seizures syndrome 2 (1); developmental and epileptic encephalopathy 8 (1); developmental and epileptic encephalopathy 56 (1); developmental and epileptic encephalopathy 55 (1); developmental and epileptic encephalopathy 57 (2); developmental and epileptic encephalopathy 58 (1); developmental and epileptic encephalopathy 59 (1); developmental and epileptic encephalopathy 39 (1); developmental and epileptic encephalopathy 18 (3); developmental and epileptic encephalopathy 15 (1); developmental and epileptic encephalopathy 23 (1); developmental and epileptic encephalopathy 32 (1); developmental and epileptic encephalopathy 38 (1); developmental and epileptic encephalopathy 54 (3); developmental and epileptic encephalopathy 50 (1); developmental and epileptic encephalopathy 62 (1); developmental and epileptic encephalopathy 11 (50); Dravet syndrome (7); developmental and epileptic encephalopathy 44 (2); developmental and epileptic encephalopathy 47 (1); developmental and epileptic encephalopathy 63 (1); developmental and epileptic encephalopathy 40 (1); developmental and epileptic encephalopathy 45 (1); developmental and epileptic encephalopathy 24 (1); developmental and epileptic encephalopathy 65 (1); developmental and epileptic encephalopathy 19 (1)
